# hsa-miR-28-3p

Organism: Homo sapiens
Source: ENCORI (starBase), predicted sites supported by Argonaute CLIP-seq

Targets (813):
AAK1, ABCG2, ABHD17C, AC009879.3, AC116366.1, AC118553.2, ACAP2, ACBD5, ACOX1, ACSL4, ACTR2, ACVR2B, ACVRL1, ADAM17, ADARB1, ADIPOR2, ADNP, ADRB1, ADSS2, AFDN, AFF4, AGFG1, AGL, AGPS, AGRN,
AHCYL1, AK3, AKAP11, AKAP13, AKAP5, AKAP6, AKT3, AMMECR1L, AMOTL1, ANKRD1, ANKRD40, ANKRD49, ANO6, ANP32E, ANXA1, ANXA2, ANXA5, AP001931.1, AP1G1, AP3M1, AP5M1, APAF1, APBB2, API5, AQP4,
AQR, AREL1, ARF3, ARF6, ARFGEF3, ARHGAP12, ARHGAP17, ARHGAP5, ARHGEF12, ARID5B, ARK2N, ARL1, ARL13B, ARL5B, ARMCX3, ARPP19, ARSB, ASH1L, ATAD1, ATF1, ATL2, ATOSA, ATP5F1A, ATP6V1G1, ATXN1,
ATXN7L1, B3GALT6, BAALC, BACH1, BAZ1B, BAZ2A, BCAP29, BCAR1, BCCIP, BCL2, BLOC1S6, BLTP3A, BRD3, BRIP1, BRMS1L, BRWD1, BTBD1, C21orf91, C6orf89, C8orf82, CA2, CACNG4, CADM2, CALM1, CAMK2D,
CAPRIN1, CAPZA2, CASC3, CASQ2, CAV2, CBFB, CBX5, CCDC6, CCDC80, CCN2, CCND2, CCNG2, CD274, CD34, CD47, CD59, CDC42SE1, CDC50A, CDC73, CDCA7, CDK2, CDK6, CEBPA, CEMIP2, CENPH,
CENPQ, CERS6, CGGBP1, CHD9, CHP1, CHRAC1, CKAP5, CLDN12, CLOCK, CMPK1, CMTM6, CNDP1, CNN3, CNNM3, CNOT6, CNOT6L, CNOT7, CNST, COPZ1, CPEB4, CPNE3, CPOX, CPSF6, CREBBP, CREBL2,
CREBRF, CREBZF, CRTAP, CSNK1A1, CSNK1G1, CSNK1G2, CUL4A, CUL4B, CXXC5, CYB5D1, DCBLD2, DCP1A, DCP2, DCUN1D4, DDR2, DEDD, DEGS1, DHFR, DHX40, DICER1, DLG1, DLL4, DNAAF9, DNAJB6, DNM3,
DNPH1, DORIP1, DPYSL2, DPYSL5, DUS4L-BCAP29, DYNC1LI2, DYNLL2, DYNLT1, DYRK1A, DYRK2, EDEM1, EFCAB14, EFEMP1, EFNB3, EFR3A, EID2, EIF1, EIF2S1, EIF4B, EIF4EBP2, EIF4G2, ELAVL1, ELF1, ELF2, ELL,
EMC1, EMP1, ENSA, EPHA2, ERBB4, ESM1, ETNK1, ETS1, EXTL2, F2R, FAF2, FAM168B, FAM169A, FAM222B, FARP1, FBXO34, FBXW7, FCF1, FEN1, FERMT2, FGF2, FGFRL1, FGR, FNBP1, FNBP1L,
FNDC3A, FNDC3B, FNTB, FOXA1, FOXF2, FOXJ3, FOXO3, FOXRED2, FRS2, FSAF1, FSTL3, FUBP3, FUT1, G3BP2, GABRG2, GALNT10, GAN, GATA3, GATAD1, GATAD2A, GATD1, GCLM, GCNT2, GDA, GDAP1,
GDI2, GFPT2, GGA2, GIGYF1, GLE1, GLRX, GLYR1, GNA13, GNAI1, GNG2, GNL3L, GNPDA1, GNS, GOLGA3, GOLGA7, GOT1, GPD1L, GPD2, GPR107, GPRC5A, GPRC5B, GRSF1, GTPBP4, HACD3, HAS3,
HBEGF, HBP1, HDAC1, HEATR5A, HECA, HECTD1, HEG1, HELLS, HGSNAT, HIP1, HIVEP3, HK2, HMGA2, HMGB3, HMGCR, HMGXB4, HMMR, HNRNPA2B1, HNRNPA3, HNRNPDL, HNRNPK, HPCAL4, HPRT1, HSP90AB1, HSPA13,
HSPA9, HTR2A, IAPP, IDH1, IGF1, IGF1R, IGSF3, IL1RAP, ING3, INO80D, INPP4A, INSIG1, IPO9, IRF2BP2, IRX2, ISL1, ITGA7, ITPKB, JARID2, JOSD1, KBTBD6, KCTD20, KDM3A, KDM5A, KDM5B,
KDM7A, KDSR, KIAA2013, KIF3A, KIF3B, KIF5C, KITLG, KLC2, KLHL12, KLHL42, KMT2C, KMT5B, KPNA1, KRAS, LAPTM4A, LARP1, LARP4, LATS1, LCP1, LEMD2, LIN28B, LIN54, LIN7C, LIX1L, LMO7,
LNPEP, LNPK, LONP2, LONRF1, LPGAT1, LPIN2, LPXN, LRCH2, LRRC58, LRRC59, LZTS3, M6PR, MAL2, MAN1A2, MAP1B, MAP2K4, MAP4K5, MAP9, MAPK1, MARCHF6, MAT2A, MATR3, MAX, MBNL1, MCL1,
MDM2, MED13L, MESD, METTL16, MEX3B, MFAP1, MGA, MICAL3, MID1, MIEF1, MIOS, MKLN1, MKRN3, MNT, MRPL19, MRPL30, MRPL42, MRPL49, MSI2, MSL2, MTCH1, MTFR1, MTMR3, MTMR4, MTNAP1,
MTURN, MYEF2, MYH10, MYLIP, N4BP2L2, N4BP3, NAA15, NAA25, NAA30, NAB2, NAV1, NCOA1, NCOA2, NCOR1, NEBL, NECTIN2, NEFL, NEXMIF, NEXN, NF2, NFAT5, NFE2L1, NFIA, NFIX, NFYB,
NIBAN2, NID1, NIN, NIP7, NLN, NME1, NOTCH2, NPLOC4, NPNT, NPTN, NPTX1, NR1D2, NRARP, NRBP1, NRF1, NRGN, NSUN2, NUCLEOLIN, NUDCD3, NUFIP2, NUTF2, ODR4, OLFM1, ONECUT2, ORC2,
OSBPL8, OSTM1, OTUD3, OTUD4, P3H4, PAFAH1B1, PAFAH1B2, PAG1, PALLD, PAM, PANK3, PAPOLA, PAPSS2, PAWR, PCDH19, PCDH7, PCGF5, PCMTD1, PCNA, PDCD2, PDE5A, PDE7A, PDLIM5, PDPK1, PDPR,
PEA15, PELI3, PEX19, PFKFB2, PFKM, PFN2, PGAM1, PGRMC2, PHACTR2, PHF23, PHF3, PHF8, PHLPP1, PHLPP2, PINK1, PITPNA, PKM, PLD1, PLEKHB2, PLSCR1, PMAIP1, PMEPA1, PNKD, PODXL, POGK,
POLR1F, PPM1A, PPP1R12B, PPP1R15B, PPP1R3D, PPP3R1, PRDM1, PRKAA1, PRKAA2, PRKAB2, PRKACB, PRKCB, PRKD3, PRKDC, PRPF19, PRRC2C, PRTG, PSAT1, PSD3, PSIP1, PSME3, PTAR1, PTCD3, PTEN, PTPN1,
PTPN11, PUM1, PWWP2A, PXMP4, PXN, PXYLP1, PYROXD1, QKI, QSOX1, RAB12, RAB22A, RAB31, RAB3GAP1, RAB40B, RAB8B, RACGAP1, RAD50, RAD51AP1, RADX, RAF1, RALB, RALGPS2, RAN, RAP2B, RAP2C,
RASA2, RB1, RBFOX1, RBFOX2, RBM12, RBM15B, RBMS1, RC3H1, RC3H2, RCAN1, RCBTB1, RCHY1, RELL1, REPS2, RER1, RFC1, RFC3, RFK, RFX1, RGP1, RGS5, RIMOC1, RLIG1, RND3, RNF11,
RNF146, RNF34, RNF38, RNF40, RNMT, ROBO1, RPL13, RPRD1A, RPS6KA3, RREB1, RRM2, RRP1B, RUSC1, SACS, SAP130, SASH1, SASS6, SAV1, SCAMP1, SDC1, SDE2, SEC31A, SEC62, SEL1L, SELENOH,
SELENOT, SENP1, SENP2, SEPTIN11, SEPTIN8, SEPTIN9, SERINC1, SERINC3, SERP1, SERPING1, SESN3, SETX, SFXN1, SGCB, SGMS1, SH2B3, SHROOM2, SIK2, SINHCAF, SIX4, SKIL, SKP1, SLC12A2, SLC1A2, SLC26A2,
SLC2A1, SLC31A1, SLC38A1, SLC38A2, SLC39A14, SLC46A3, SLC5A3, SLC71A1, SLC7A1, SLC7A11, SLC7A2, SLF2, SMAP1, SMARCA1, SMG1, SNAP23, SNX16, SOD2, SOWAHC, SOX2, SPARC, SPCS3, SPHK1, SPIN1, SPIN4,
SPRTN, SPTLC2, SPTSSA, SRD5A1, SREK1, SRP14, SRP9, SRPRB, SRRM2, SRSF10, SRSF6, SS18, SSR1, SSX2IP, STARD4, STAU1, STEAP2, STK39, STRN3, STX6, STXBP1, SUPT16H, SUZ12, SV2B, SWT1,
SYDE1, SYNJ2, SYT1, SZRD1, TANC2, TAOK1, TARDBP, TBC1D5, TCAF1, TCF4, TDG, TEAD1, TEF, TEX2, TFAP2A, TGFBR2, TGIF1, THAP2, THRAP3, TIE1, TIMM10B, TJP1, TM2D3, TMBIM6, TMED10,
TMED7, TMEM161B, TMEM167A, TMEM167B, TMEM200C, TMEM203, TMEM245, TMEM248, TMEM43, TMEM47, TMEM64, TMEM9B, TMF1, TMOD3, TNFAIP1, TNPO1, TNRC6B, TOB2, TOMM20, TOP2A, TP53BP2, TPM4, TRAF3, TRIB2, TRIM56,
TRPS1, TRUB1, TSPYL1, TTBK2, TTC14, TTC3, TTC39C, TUB, TXNDC17, TYW3, UAP1L1, UBE2Q2, UBE2V2, UBE4A, UBN1, UBN2, UBTD2, UFC1, UGCG, UHMK1, UNKL, UQCC1, USF2, USP22, USP45,
USP53, USP7, UTP11, UVRAG, VCL, VDAC2, VIM, VMA21, VPS13A, VPS13C, VPS26A, VXN, WASF1, WASL, WDR7, WNT5A, WSB2, XPO7, XPR1, XRN1, YDJC, YPEL2, YPEL5, YRDC, YWHAB,
YWHAH, YWHAQ, ZBTB10, ZBTB18, ZBTB39, ZBTB6, ZBTB7B, ZC3H12C, ZC3H7B, ZCCHC14, ZCCHC24, ZDHHC17, ZDHHC21, ZFHX3, ZFP91, ZFR, ZFX, ZFYVE21, ZHX1, ZKSCAN1, ZKSCAN8, ZMIZ1, ZMPSTE24, ZNF106, ZNF229,
ZNF260, ZNF264, ZNF280B, ZNF562, ZNF585A, ZNF608, ZNF664, ZNF687, ZNF697, ZNF711, ZNF721, ZNF800, ZXDC
